# ZSCAN12 (zinc finger and SCAN domain containing 12)

Organism: Homo sapiens
Source: ChEA3 tissue library, ovary
Content: genes co-expressed with the factor in samples of this tissue

Co-expressed genes (300):
CLIC4P1, TMPRSS11BNL, AC009060.2, AGBL2, MTCO1P55, CEP57L1, CCDC170, ZNF676, NIM1K, FRMPD1, RNF138P1, COL6A4P2, GJD2, RP11-261C10.8, OR2AT4, ITK, UTY, AC112198.1, RP11-277I20.3, DEFA10P, CTD-2057J6.2, RP5-828K20.1, RAC1P6, TMEM78, IGBP1P3,
OR51G2, ALOX12P1, OR10AB1P, RP11-635O16.1, TAS2R43, CNOT7P2, LILRB5, RP11-206P5.1, NAT8B, ENO1P2, DSTNP4, AC005255.6, RPL23AP93, NOC2LP2, RBM22P1, ENO1P3, AC009274.6, ACE3P, GJD4, TNPO1P3, RHOT1P1, ZNF549, CFL1P2, DUX4L51, ZNF544,
NPAP1P2, IGBP1P5, FSAF1, SUGT1P2, RP11-96L14.7, MSNP1, CDC73, AC111200.2, RP11-169L17.3, VN1R1, ZNF726, SERF1A, ZNF835, SPATA7, FOXR2, RP11-844P9.2, MRPL48P1, CTB-167G5.6, EIF4A1P8, KRT18P57, OR7E101P, SLC6A3, KIF4B, PKMP2, MTCO1P25,
SNRPD1, RFT1, TTC23, RPL23AP34, GAPDHP75, PCBD2, MRLN, APOBEC3D, IL17RD, TERB1, ZP4, TCTN1, VPS33A, SAYSD1, TRIM7, BCO2, RP11-175P13.3, EIF4A1P9, HNRNPA1P68, XXBAC-BPG181M17.5, PRAMEF2, FSCB, LETM2, CUZD1, ZNF365,
LYPD5, ABCB10P1, MSS51, RP11-357K9.2, PALM2AKAP2, RP11-497H16.5, RP11-611L7.2, DYNAP, CT45A11P, TMEM253, CELF5, CWH43, AC074141.1, PSAPL1, MAPK8, FBXL2, SLC4A1, RP11-38O23.4, CENPIP1, MFAP1, QRSL1P3, RP11-578O24.2, FAM216A, MPHOSPH9, MAN1C1,
CCDC116, SPATA3, SYN3, RP11-454F8.2, SLITRK5, HMGB1P27, GRAMD4P7, KLF8, ENPP7P8, APELA, FAM90A27P, RP11-227D13.2, NYX, RP11-700P18.1, DUSP28, TBX6, PLEKHD1, RPP14, HMGB3P8, RPL23AP32, KYAT3, ZNF713, NDUFA5P11, RP11-354K4.1, VMAC,
NODAL, TAS2R3, PCNX2, NCR3, FBXW10, SUMO4, DYNC2LI1, NFE2, RCC2P7, GABRA2, AC011242.5, LRRC37A, HVCN1, GYG2P1, AC024560.3, KDSR, RALGPS1, LL0XNC01-116E7.1, KRT8P12, ZNF501, CLEC7A, USP33, RPL32P3, HYKK, FES,
ADGRD2, ZNF329, ZNF532, MDM4, FPGT-TNNI3K, RP11-234A1.1, TRIM5, GMPS, PDCD6IPP2, RP4-775C13.1, HTN3, CALHM5, HSH2D, PPM1M, FNBP4, AC069063.2, CC2D2A, PGBD3, IDO2, C4orf36, LUZP2, ZNF302, AC013410.1, RASGEF1B, ZNF85,
RP11-44M6.3, BAIAP2L1, AF111168.1, CSNK1E, TRGC2, ZNF669, BPIFA3, SLC11A2, MSANTD2, THAP6, PPP1R14BP2, VPS52, CFAP69, ZNF711, CA14, C9orf153, PCDHB1, PEX5L, CACNG8, RP11-351I21.6, DRC11, CFLAR, OSTCP1, BRWD1, N4BP2,
CIRSR, SEC14L6, PLD1, LINC03042, CSNK1G3, CASP8, FDPSP1, DPY19L1P1, FDPSP5, CCT3, MYOCD, ANGEL2, KLLN, LCLAT1, ZNF773, FAR2P2, RAD51D, REPS2, TSPO2, TPTEP1, PRPF39, RP11-568J23.1, GTF2IP8, CELF4, ZYG11A,
ZCCHC8, TMEM169, AL049794.1, FHIT, HEMK1, FDPSP8, CFAP54, RP11-20L24.1, SH2D3A, WDR19, PTPN6, LGI4, RP11-288H12.3, RP11-562A8.1, ZNF174, SCD5, GPR137C, SPARCL1, PLA2G6, TARS3, IQSEC2, TRIM6, PLCD4, TNPO1P2, PLEKHA3,
FTO, THSD7A, ZNF385D, KLHL2, KCTD18, POU2F3, POFUT3, DLEU7, RP11-820K3.3, CNOT2, CEP95, RPS20P33, SANBR, BNIP3P41, ZNF850, ZNF662, DNAJC5B, GBP1P1, AP3B2, RNF39, TMEM45A, TAS2R30, CFAP97D1, CLK3, STON1-GTF2A1L
